# PMC5070123 F3

Organism: Homo sapiens
Source: Enrichr library PFOCR Pathways 2023
Set type: genes read from a pathway figure of a published paper
Resource: https://pfocr.wikipathways.org/

Genes (60):
- ACADL (acyl-CoA dehydrogenase long chain)
- JPH1 (junctophilin 1)
- MYH7 (myosin heavy chain 7)
- CASQ1 (calsequestrin 1)
- KRT35 (keratin 35)
- COPA (coat protein complex I subunit alpha)
- MYOM1 (myomesin 1)
- MYH4 (myosin heavy chain 4)
- ACTN3 (actinin alpha 3)
- TNNT3 (troponin T3, fast skeletal type)
- OBSCN (obscurin, cytoskeletal calmodulin and titin-interacting RhoGEF)
- FLNC (filamin C)
- LUM (lumican)
- ACSL1 (acyl-CoA synthetase long chain family member 1)
- ACTN1 (actinin alpha 1)
- ETFA (electron transfer flavoprotein subunit alpha)
- KRT82 (keratin 82)
- ASPN (asporin)
- ACTN2 (actinin alpha 2)
- FMOD (fibromodulin)
- GYS1 (glycogen synthase 1)
- TMOD1 (tropomodulin 1)
- ALDOA (aldolase, fructose-bisphosphate A)
- MYL3 (myosin light chain 3)
- TMOD4 (tropomodulin 4)
- SNTA1 (syntrophin alpha 1)
- PYGB (glycogen phosphorylase B)
- MYOZ3 (myozenin 3)
- PLEC (plectin)
- EHD2 (EH domain containing 2)
- TNNC2 (troponin C2, fast skeletal type)
- UBE2N (ubiquitin conjugating enzyme E2 N)
- PURA (purine rich element binding protein A)
- KRT81 (keratin 81)
- TNNT1 (troponin T1, slow skeletal type)
- ACADS (acyl-CoA dehydrogenase short chain)
- FABP4 (fatty acid binding protein 4)
- MYLK2 (myosin light chain kinase 2)
- FBN1 (fibrillin 1)
- PYGL (glycogen phosphorylase L)
- TPM1 (tropomyosin 1)
- ACADM (acyl-CoA dehydrogenase medium chain)
- LMNA (lamin A/C)
- MYBPH (myosin binding protein H)
- FITM1 (fat storage inducing transmembrane protein 1)
- SYPL2 (synaptophysin like 2)
- MYH3 (myosin heavy chain 3)
- JPH2 (junctophilin 2)
- KRT85 (keratin 85)
- MYH6 (myosin heavy chain 6)
- MYH1 (myosin heavy chain 1)
- TPM2 (tropomyosin 2)
- PYGM (glycogen phosphorylase, muscle associated)
- UBA1 (ubiquitin like modifier activating enzyme 1)
- MYL1 (myosin light chain 1)
- ETFB (electron transfer flavoprotein subunit beta)
- PRELP (proline and arginine rich end leucine rich repeat protein)
- AMPD1 (adenosine monophosphate deaminase 1)
- TPM3 (tropomyosin 3)
- ACTB (actin beta)

Study: PMC5070123
